Organism: Mus musculus
Source: miEAA, NPInter mature

microRNAs (5):
mmu-miR-6389, mmu-miR-28a-5p, mmu-miR-98-5p, mmu-miR-338-3p, mmu-miR-721

microRNA set: NONMMUG043948
